Organism: Mus musculus
Source: TISSUES (Jensen lab), knowledge channel; confidence from 1 to 5
Aspect: BrendaTissueOBO

Genes annotated directly: confidence 4, UniProtKB-RC (6):
- Tfam (transcription factor A, mitochondrial)
- Icosl (icos ligand)
- Crlf2 (cytokine receptor-like factor 2)
- Pkhd1l1 (polycystic kidney and hepatic disease 1-like 1)
- Lrp10 (low-density lipoprotein receptor-related protein 10)
- Snrpc (U1 small nuclear ribonucleoprotein C)

Further genes annotated to more specific terms (71):
A3galt2, Alyref, Arhgap23, Bcl2l1, Bid, Ccr10, Cd47, Cd5, Cd6, Cxcr4, Cysltr1, Dido1, Fbxl20, Fcamr, Fgl2, Fig4, Fmnl1, Fyn, Gimap5, Gpr65, Grb2, Gzme, Gzmf, Gzmg, Hcls1,
Ikbkg, Il9r, Iqgap1, Itk, Lat, Lsp1, Map2k1, Map2k2, Map4k1, Mapk3, Mapk8, Mapk9, Mtcp1, Myl10, Naa10, Nampt, Nup160, Pcna, Pear1, Penk, Pick1, Plcg1, Pnliprp2, Pou2f2, Ppp2r2d,
Ppp2r5c, Psmb8, Ptprc, Rassf5, Rfxank, Sh3glb1, Skap2, Stam, Tespa1, Tgtp1, Tgtp2, Themis, Tmed1, Tnfsf8, Tnfsf9, Traip, Txnrd2, Ube4b, Uhrf1, Wdr12, Zfp598

Term: lymphocyte
Any of the colorless weakly motile cells originating from stem cells and differentiating in lymphoid tissue (as of the thymus or bone marrow) that are the typical cellular elements of lymph, include the cellular mediators of immunity, and constitute 20 to 30 percent of the white blood cells of normal human blood.
Identifier: BTO:0000775
Parent terms: is a leukocyte; is a lymphoid cell
Child terms with annotated genes: lymphoblast (1); B-lymphocyte (10); T-lymphocyte (50); null cell (10); large granular lymphocyte (10); peripheral blood lymphocyte (1)
